ribosome biogenesis
Bos taurus, Gene Ontology annotations

A cellular process that results in the biosynthesis of constituent macromolecules, assembly, and arrangement of constituent parts of ribosome subunits; includes transport to the sites of protein synthesis.

Identifier: GO:0042254
Synonyms: ribosome biogenesis and assembly
Parent terms: is a ribonucleoprotein complex biogenesis
Child terms with annotated genes: ribosomal subunit export from nucleus (15); rRNA processing (176); ribosome assembly (53); ribosomal large subunit biogenesis (72); ribosomal small subunit biogenesis (104)
Aspect: biological process
Evidence codes: IBA biological aspect of ancestor; IEA electronic annotation; ISS sequence or structural similarity

Genes annotated directly (7):
- A0A0A0MPA5: involved in, IEA; IBA
- CUL4A (cullin 4A): involved in, IBA; IEA
- GRWD1 (glutamate rich WD repeat containing 1): involved in, IBA
- LTV1 (LTV1 ribosome biogenesis factor): involved in, ISS
- RBIS (ribosomal biogenesis factor): involved in, IEA; ISS; IBA
- RPS28 (ribosomal protein S28): involved in, ISS; IEA
- URB2 (URB2 ribosome biogenesis homolog): involved in, IBA

Genes annotated directly: involved in, IEA (31):
IMP3, RPLP0, WDR75, GTPBP10, CUL4B, E1BCL3, SBDS, RCL1, GTPBP4, DDX31, RPL7A, RRP7, DHX37, XPO1, A0ABI0NW65, RRS1, DDX47, A0AAA9TX77, KRR1, NOC4L, GAR1, NPM1, BOP1, WDR12, PES1,
NAF1, SNU13, TSR1, BMS1, NOP10, MTG2

Further genes annotated to more specific terms (239):
A0A3Q1LKR0 A0A3Q1LNR2 A0A3Q1LNV2 A0A3Q1LP69 A0A3Q1LS99 A0A3Q1LX62 A0A3Q1LZ14 A0A3Q1MB96 A0A3Q1MP79 A0AAA9TSS4 AATF ABT1 AFG2B AIRIM AK6 BRIX1 BUD23 BYSL C1D C1QBP CINP DCAF13 DDX1 DDX18 DDX27
DDX49 DDX52 DDX54 DDX55 DHX29 DHX30 DIMT1 DIS3 DKC1 DNTTIP2 DROSHA E1B7A8 E1BAT6 E1BFM3 E1BFX3 E1BGR6 E1BHA5 E1BHM9 EBNA1BP2 EFL1 EIF2A EIF5 EIF5B EIF6 EMG1
ERAL1 ERI1 ERI2 ERI3 ESF1 EXOSC10 EXOSC2 EXOSC3 EXOSC4 EXOSC8 EXOSC9 F1MR01 F1MUM6 F1N7A3 FASTKD2 FBL FBLL1 FCF1 FDXACB1 FTSJ3 G3MYE2 G3N1F5 G5E619 GEMIN4 HEATR1
HEATR3 HNRNPM IMP4 KRI1 LAS1L LOC107132243 LOC132346044 LOC505600 LOC511302 LOC781576 LOC785868 LSG1 LTO1 LYAR MAK16 MALSU1 MCAT MDN1 METTL15 METTL17 METTL25B METTL5 MPHOSPH10 MPHOSPH6 MPV17L2
MRM1 MRM2 MRPS2 MRTO4 MTERF4 MTG1 MTREX MYG1 NAT10 NDUFAB1 NGDN NGRN NHP2 NIP7 NMD3 NOA1A NOB1 NOC2L NOL10 NOL11 NOL9 NOM1 NOP14 NOP16 NOP2
NOP53 NOP56 NOP58 NSA2 NSUN4 NSUN5 NUP160 NUP88 PABPC1L PAK1IP1 PDCD11 PDCD2 PIH1D1 PIH1D2 PIN4 PNO1 POP1 POP4 PPAN PWP1 PWP2 RAN RBFA RBM34 RCC1L
REXO1 REXO4 REXO5 RIOK1 RIOK2 RIOK3 RMRP RPF1 RPF2 RPL10L RPL14 RPL27 RPL35 RPL35A RPL37 RPL5 RPL7 RPP40 RPS11 RPS12 RPS13 RPS15 RPS15A RPS16 RPS17
RPS19 RPS19BP1 RPS21 RPS23 RPS24 RPS25 RPS27 RPS27A RPS27L RPS3A RPS5 RPS6 RPS7 RPS8 RPS9 RPSA RPUSD1 RPUSD3 RPUSD4 RRP1 RRP15 RRP1B RRP36 RRP8 RRP9
RSL24D1 SART1 SDAD1 SDE2 SLX9 SPOUT1 SRFBP1 SURF6 TBL3 TFB1M TFB2M TMA16 TRMT112 TSR2 TSR3 TUFM URB1 UTP11 UTP14A UTP15 UTP18 UTP20 UTP23 UTP25 UTP3
UTP4 UTP6 WDR18 WDR3 WDR36 WDR43 WDR55 WDR74 XRCC5 YBEY ZCCHC4 ZNF574 ZNF622 ZNHIT3
